Organism: Homo sapiens
Source: Gene Ontology annotations
Aspect: biological process
Evidence codes: IDA direct assay

Genes annotated directly (1):
- PPP1R3F (protein phosphatase 1 regulatory subunit 3F): acts upstream of or within, IDA PMID:21668450

Further genes annotated to more specific terms (2):
- ADIPOQ (adiponectin, C1Q and collagen domain containing)
- GSK3B

GO term: regulation of glycogen (starch) synthase activity
Any process that modulates the frequency, rate or extent of glycogen (starch) synthase activity.
Identifier: GO:2000465
Synonyms: regulation of glycogen (starch) synthetase activity; regulation of UDP-glucose-glycogen glucosyltransferase activity; regulation of UDP-glucose:glycogen 4-alpha-D-glucosyltransferase activity; regulation of UDP-glycogen synthase activity; regulation of UDPG-glycogen synthetase activity; regulation of UDPG-glycogen transglucosylase activity
Parent terms: is a regulation of transferase activity
Child terms with annotated genes: negative regulation of glycogen (starch) synthase activity (1); positive regulation of glycogen (starch) synthase activity (1)
